# Tolinapant

Organism: Homo sapiens
Source: Probes & Drugs

Targets (4):
- XIAP (X-linked inhibitor of apoptosis): inhibitor; biochemical pActivity 8.55; cellular pActivity 8.55
- BIRC2 (baculoviral IAP repeat containing 2): inhibitor; biochemical pActivity 9.66; cellular pActivity 9.66
- KRAS (KRas proto-oncogene, GTPase): biochemical pActivity 6.1
- KCNH2 (potassium voltage-gated channel subfamily H member 2): cellular pActivity 4.16
